Lung V2 (HLCA)-ann Level 4-SMG Mucous
Homo sapiens, Enrichr library Azimuth 2023

Set type: marker genes of a cell type
Resource: https://azimuth.hubmapconsortium.org/

Genes (9):
CRACR2B, GOLM1, KLK11, MARCKSL1, MSMB, PIGR, SELENOM, TCN1, TFF3
